Organism: Homo sapiens
Source: Harmonizome dataset Allen Brain Atlas Prenatal Human Brain Tissue Gene Expression Profiles
Set type: tissue
Association: gene-tissue associations by differential expression of gene across tissues
Measurement: gene expression by microarray

High expression (1639):
BCL2A1, TYMP, RGS10, ACSM5, LINC00473, ELL2, LOC199882, AVP, TNFRSF9, LILRB3, TPST1, TREM2, FCGR2A, NPFF, LY6K, CD300LF, HPSE, GBP2, GNGT2, NR4A1, LRRC39, TLR7, LILRB4, ZNF331, PARVG,
CD300A, APOC2, LY86, BATF, CRYBB1, ERP27, C3, LAPTM5, ITGAX, DNAJB11, CTSB, MYO1F, FCGR3A, CD5L, PLA2G7, C19orf38, RASAL3, CSF2RA, KLHL6, CLEC7A, TYROBP, SLC37A2, HAVCR2, SLPI, FYB1,
CXCL16, FCGR1BP, ARHGAP25, PCSK1, MNDA, MS4A7, ADAM28, VSIG4, SLC11A1, SLC7A7, APBB1IP, LAG3, ITGA6, WDFY4, LAT2, TBXAS1, LST1, P2RY12, TRAF3IP3, TASL, AIF1, HCK, ADORA3, ARHGDIB, PLXDC2,
APOC1, CREG1, GPR34, DENND2D, PSMB10, SIGLEC7, GM2A, SAMSN1, NPHP4, PTPRC, PKP3, CTSS, SIGLEC8, ATF3, IL10, GPNMB, OAS1, CD53, APLNR, C1QB, SLC40A1, IGSF6, S100A9, MGAT4A, RGS1,
SPP1, ARHGAP9, GLDN, APOL6, C4A, SOCS6, TTC36, FOLR2, OSTF1, MAGEL2, CCL5, ENTPD1, HPGDS, LIMS1, PLAAT4, OLR1, KRR1, UAP1L1, LILRP2, FOS, CD33, CCRL2, FERMT3, NPL, C1QA,
CCL3, DPEP3, SLC2A5, JUNB, S100A8, SCIMP, LAIR1, RNASE6, RNASET2, C2, CCL3L1, SLC15A3, SLC38A4, TMC8, MILR1, IFI16, ALOX5AP, DHRS9, CYTH4, IL13RA1, AOAH, TNFSF11, HLA-DMB, ITGB2, CSF1R,
TIPE2, EVI2A, NLRC4, ST14, PTPN6, TFEC, DNMT3L, RHBDF2, ADAP2, FOSB, NCF4, CD3D, SRP19, SCIN, CD40, RASSF4, TAGAP, MBNL3, CD68, AEN, CD14, MOCS1, IFI30, SRGN, PYCARD,
FBXO2, COX6A2, SIPA1, CEBPA, TBCA, TAF13, PTGS1, DAPP1, LY96, TENT5A, TJP2, TLR6, PTAFR, RNF149, B2M, GNB4, APOBEC3G, RGS4, MERTK, MFSD1, FCGR3B, NCF2, CCR1, IFNGR1, NCF1,
PTAR1, FAH, TLR4, OSGIN2, SAT1, FCER1G, CTSH, GFAP, CASP1, ITGAL, ARHGAP30, CD180, HCLS1, PTPRG, PAQR5, CHCHD7, LIPA, IL18, HHEX, CD74, BHLHE41, SIGLEC14, BLNK, SP140, GLIPR2,
P2RY13, PMP2, P2RX4, LTC4S, DOCK8, CAPRIN2, SLCO2B1, CYTOR, CCL4, ADRB2, DENND3, MPEG1, TCTA, TMEM144, MATN4, KCNE3, PLA2G1B, GAA, HLA-G, NUPR1, MT1F, HHIP-AS1, SETX, TMEM181, CTSC,
SUMF2, KLHL41, RBM47, GPC5, IL10RB-DT, SDF2L1, SUSD3, CARD8, VAMP8, GMFG, TMED10, STAT5A, LOC100272217, TLR1, SQOR, HLA-DMA, ARL11, CARD17P, PSD4, MT1B, TEP1, CCDC88B, CITED1, HMOX1, CTSZ,
PLD4, CCDC71L, MYOZ2, SERPINA3, MT1G, MT1E, SERPINB1, PLSCR1, IL16, OSM, SLC60A2, PLCG2, ENTREP1, CH25H, CD37, SYCP2, C3AR1, APOBEC3F, ZNF780B, SSR3, RAC2, IL6ST, FGL1, NKG7, ACTR2,
APOE, DNAJC25-GNG10, PHOX2A, HSPB8, SUCNR1, OXT, PMEL, CACNA2D4, ASCC3, HLA-C, TRMT13, TOR4A, FCGR1A, CHORDC1, SIGLEC5, ZDBF2, GAB3, GPX1P1, HLA-E, PDK4, PARP9, RNASE2, IL1RN, ATF6, ID3,
HSD17B14, A2M, LRRC25, ANGPTL4, HLA-J, GGTA1P, PDIA3P1, LOC100289361, HPR, ACBD5, HLA-DRA, MT1X, TMC6, LY75, LAP3, CREBL2, TCIRG1, EEA1, ADIRF, NCF1C, LOC100128164, TFEB, SLC39A11, QPCTL, PLEK,
C1orf162, UTS2R, ARHGAP45, HUS1B, TDH, RIPK2, NOD1, PRXL2C, AGT, VMA21, GADD45B, MT1M, SASH3, GASK1A, CERS1, RMDN1, SPCS3, POLD4, PCED1B, MT1L, TIMP2, ADRA1D, RNF217, SPNS3, SND1,
CSTA, GIMAP4, NMRK1, MR1, CHIT1, LOC100289060, PRUNE2, SLC22A5, BIN2, MGST2, HEXB, CASP5, DAPL1, GEM, ZFP36, CEBPD, ITPR2, PLAU, LCAT, UBD, MIR155HG, SCPEP1, CD63, FUOM, GNA12,
MCHR1, AKAP19, EGR1, RUNX1, TNNI2, FPR1, CD52, MANF, TPD52L2, CYTH3, EHD4, ARFGEF3, CARD16, DDX60L, GCLC, NPC2, AHI1, IFIT2, LOC283683, PPP1R3B, RTP4, GNRH1, HHIP, OTP, PRAM1,
ID1, ACER3, PPARG, CMKLR1, PZP, ELF1, GPR183, BTN3A2, RAD9B, ARHGEF6, ITM2C, ICAM1, FCGRT, ZNF607, ZC3HAV1, KRTAP10-5, CAST, PRRX1, CNPY2, DEF6, RHBDL2, RNF13, CYBB, HLA-B, CD84,
HSP90B1, ISG20, IL4R, LGMN, PPT1, GBP1, GLUD1, LINC00671, GALNT1, PTTG1IP, MTHFS, HLA-A, PPIF, TLR5, MYO7A, LCP2, SERPINE1, TRIM34, SURF4, RASL12, C1RL, LAMP2, SKAP1, STING1, PSMB9,
MT1A, SCTR, ANKRD13A, TMEM92, BORCS7, CFI, ITGB4, FNDC3A, FOSL2, ABCC4, MITF, LILRA1, SH3TC1, SLC10A2, MCFD2, UNC93B1, ACBD7, NTRK2, CD86, ITM2B, CHURC1, NWD2, CDS2, PITPNC1, CX3CR1,
SNX2, ARLN, CSRNP1, NINJ1, NUCB2, GIMAP2, HCG22, TNFSF18, PPIG, GCSH, HSPA9, PDIA5, A4GALT, SLC44A3, UBP1, SWAP70, IKZF1, BAK1, S100A11, EGR4, TMEM255A, MT1H, PON3, GMPR, ATP11A,
PSRC1, APOBR, SLC12A4, GLIS3, CCL20, TMEM26, RNF135, GIMAP5, TREM1, LOC442293, FKBP15, DNAJC10, CANX, EDEM2, HSPA5, LOC100288798, PTPMT1, CASP4, HLA-H, GLUD2, RHOQ, TSC22D4, MS4A4A, GBP3, LCP1,
MYDGF, IGFLR1, HLA-F, AHCYL1, GBGT1, MVP, RAMP3, XBP1, DTNA, ANGPTL8, EMB, CYSLTR1, FSTL4, DKK2, CBR1, KLF16, INPP5D, CD48, ZNF876P, SLC9A9, PPP1R1C, ABCC9, ARPC3, KAT2B, TAF1B,
ANXA4, SELPLG, ABI3, COL25A1, TNFRSF10A, CIBAR2, CCDC25, IFIH1, GPR65, SEC11C, SPATA6, ARHGAP12, LPP, DHRS3, PDIA3, PHKG1, CHMP4C, CD81, KTN1, RNF141, EMC2, MESD, PLSCR4, NMI, OLFML3,
KPNA4, CAPN3, PRPS1, ARL5A, CTNS, NOCT, LILRB2, RETN, THEMIS2, NACC2, NDUFA2, C12orf56, DEPDC4, PARP12, SERPINF1, ADRA1B, IGDCC4, EMC1, C10orf105, IL17RA, BAG3, B4GALT1, DOCK10, CFD, ORMDL2,
SSPN, FAM199X, FAM78A, STAB1, BMPR1B, AGMAT, CYP4V2, FNDC3B, CD44, RBP5, BMP2K, ACOT13, PLAAT3, VASP, CYBA, SRA1, LINC-PINT, TMPRSS3, MYL5, POPDC1, C15orf62, ZNF790, CDH1, SERTAD1, RPN1,
SEC61B, PLD1, SLC43A1, RGS3, NLRP3, CARD9, ERAS, SPART, CREM, RABGAP1L, ZNF267, ATP13A4, MTM1, SNHG10, GASK1B, GBP7, OLFM4, WDR91, FIBIN, EFCAB14, PRRG4, IL6R, KDELR2, NECAP2, MPP4,
PANX1, PROS1, DDIT4L, CMTM7, GRN, FLI1, LOC284441, MS4A6A, PTCRA, TMED10P1, TMEM263, ARC, TFPI2, LYL1, TMEM165, GALNT15, CARTPT, MAGT1, OGFRL1, HLA-K, LRRC34, NEK6, NEU4, CIB1, RAB20,
RAMP1, APH1B, IFI6, SOWAHD, LRRK1, SPACA5, POFUT2, PLEC, CD300C, ZNF503-AS1, C1QC, ANGPT1, CA13, IRAG1, LZIC, SLC16A3, PPFIA1, STK38L, SLC7A11, TMEM164, HEXA, RBMXL2, HRH1, CNGA3, TIMMDC1,
FAM181A, ZBTB7B, GFM1, HS1BP3, CPA4, SYK, PLTP, FAM120A, FUCA2, PYGL, TBC1D8B, ITPRIPL2, CYFIP1, GRAMD2B, ACADVL, CC2D2B, CRY1, PRKG1, CHI3L2, ADD3, HCST, DBI, SDC4, CLDND1, S100A2,
TACC1, F3, BTG2, AGPAT5, SPACDR, UBE2F, SCARB1, MGC24103, ANXA7, DUSP5, ZCCHC17, SAMD11, DNAJC15, SNTB1, LPAR6, IFT88, NOSTRIN, VAV1, C1R, PPA2, HFE, LYN, RILPL2, ENOSF1, HERC4,
FEZF1, STYXL2, ZNF518A, S100B, BEST1, METAP2, CTBS, CCDC159, RIN2, ADAM10, CD274, MKNK1, MRC1, RRBP1, PIGY, DPH3, METRN, WIPF1, ARMCX3, FAM89A, PLEKHO2, NOG, LRIG1, MORN2, TRIM22,
CD276, ARHGAP4, ATP8B4, TOR1AIP1, NOXRED1, DGKB, GPBAR1, TSTD3P, SLC22A4, CRISPLD1, RNASEL, PSENEN, C2orf81, CCDC47, CD36, ERCC6L2-AS1, GPM6B, SIGLEC11, TRAM2-AS1, UBAC2-AS1, IQUB, PRNP, NEXN, PRMT9, NMNAT1,
FAIM, SELENOH, BST2, SMARCA1, MRAP, DNAJC3, TMBIM1, NDUFAF7, SLC8B1, SUMO3, GPATCH11, TRABD2A, CNN1, GAN, ICAM3, ROM1, NAA20, CIMAP1B, S100A4, RELB, GLB1L, TNFRSF14, FXYD1, P2RY8, CPT1A,
MIR22HG, PLB1, TRIM38, SLC17A5, MBNL2, SIM1, PRR5L, C1DP3, PLBD1, SMIM30, ADAM30, TPPP3, RIBC1, DUSP29, SFT2D1, KCNS1, CYS1, FAM3B, CHST8, ELFN1, IFNAR1, RNF144B, GBP4, TH, PRCP,
FKBP2, CAPG, RPGR, PEG10, CLEC18A, PIK3CG, DAB2, LILRA3, CLEC4A, EVI2B, CALML4, ABHD14B, MRPL13, CSTB, CASP8, RALGAPA1, GJA1, POC1B, APLP2, C1QTNF6, SORD, MX1, SLC25A48, KRT72, LACTB2,
CD302, NKAPP1, CXCR3, CGA, BBOX1, SNAI1, RSPH1, CHST4, PMAIP1, ACER1, NIM1K, PI16, ERP44, LNP1, C9, ACAN, ACRBP, PPIAL4A, GNPTG, CD82, DNAJC3-DT, CIMAP3, MGC16275, PARP14, CXXC5,
EFCAB13, GOLPH3, CCDC196, LOC729839, CYSTM1, PNP, STAT6, APOBEC3C, TCAF1, SORT1, MAN1A1, CCDC89, DPP9, DNAI4, MS4A14, GIMAP1, ASB1, NOP10, EBF3, PROCR, DNAH7, TNFSF10, MIR4435-2HG, PLPP4, SYNGR2,
ERAP2, TGFBR2, BTBD3, GNG10, PPM1K, CTAGE4, EIF1, TIGD4, MYOF, TTC14, ACAP2, RADX, MDFIC, RIOK3, OSCP1, KCTD4, CD163, FXYD5, IFIT1, ITGA7, CP, SCRG1, TMEM208, USP16, SMAD1,
PTPRH, LRRIQ1, ANKRD22, CTSL, GALNT3, GPX1, EPSTI1, B3GNT9, SGPL1, ZSCAN18, MATN2, PDLIM5, ESYT2, ARID5B, TBC1D9B, LINC01548, HLA-DOA, ATP6V0E1, ARMC3, BIN1, ACSL5, GTSF1, KLHL36, MRPL35, SRSF2,
TANC1, TMEM140, JKAMP, SEC16B, PSMB8, PRECSIT, MT2A, BDH2, FIGN, CRELD2, TMEM255B, KLF15, ZNF354C, GTF2F2, WHAMMP3, NUP62CL, HACD3, TNFSF13, DNAAF19, ESX1, ANAPC16, POP5, ARL8B, KCTD20, EHD2,
ITGB1, PTBP3, KIF24, VPS4B, MCEE, HOXD11, FAM20A, EDNRA, SLC71A3P, TRIM61, GON7, FRMPD3, ABITRAM, ZNF252P, PTN, CEP350, ARL6IP4, IRF9, TRIM25, SHISAL2A, DOK1, LIX1, MAMLD1, COX17, COPZ2,
SERPINB9, XAF1, TMEM17, B3GALT5-AS1, C1D, STRIP2, PC, DPH3P1, LYRM2, PLAC8, SDCBP2, IL15RA, GJB2, CD1E, ARL6IP5, LHFPL2, GPRC5C, ASGR2, DPP7, MS4A15, SULT1C2, CLEC18B, KCNK6, NMU, SOCS3,
SAA1, CRLS1, CMTM6, ZNF106, NUDT15, PLEKHA4, ACADM, CFAP96, CLU, SMCO4, MICU2, DUSP1, OAS2, COLEC12, EML4, CASP10, RABGGTB, SLC46A3, DTX3L, GP9, TGFB1, KCNQ1, NDUFAF8, VCAM1, IRF5,
TFCP2L1, IMPACT, CCDC125, CCDC191, ACYP2, ACCS, LMNA, NAALAD2, MAPK13, B3GNT5, ACOT11, PRR13, HERC6, ZC3H12A, RSPH4A, C1S, TMEM176A, MRPS28, ARHGAP26, EFHD1, ANXA11, FAM177B, HACE1, SELENOT, LOC649305,
MTMR10, COL8A2, TTPA, GALM, DYNLT5, LOC388882, SLFN11, CCL18, C1orf54, CFAP69, HSD17B12, CDC14B, MMD2, PRRC2C, NPTX1, IDI1, SFRP4, LPAR5, ASPH, SUSD1, PLEKHF2, FGR, SMAD9, IRAK4, RP2,
TLR2, TPD52L1, CLDN12, TNFRSF11B, TJAP1, SNORC, PGCKA1, BTD, IQCK, CIITA, TSLIG1, RASSF9, PTPRJ, SCAF11, IL3RA, TNFSF13B, CARD6, LILRB1, RAB42, APOC4, TMED5, ABCA1, RDH10, ATP5F1E, IFITM3,
ARMCX1, ARL1, IFI27, TBC1D12, REST, RFX4, HLA-DPA1, SLC15A4, CCDC144A, DARS1, FABP4, TIMP3, CFAP52, LFNG, EPB41L2, AHNAK, CABCOCO1, ALOX15B, MS4A6E, DAD1, TRHDE, FABP1, ITPKB, RTL9, GCC2,
RAP1GAP, CCL2, C11orf52, CTAGE9, RAP1B, CCDC181, HSPE1, MAN1C1, CNST, DOCK2, SMAD5, HSDL2, CHST6, SLC22A13, KIF1B, PGM3, LOC648987, RPE65, UBA7, ZNF735, FXYD2, KANK1, OAZ1, COX16, MED12L,
LRRC8C, FNDC9, IL4I1, TMEM215, HSPA4, MLEC, ADRA2B, TRPV2, SYCE3, CDV3, KCNJ5, EFHD2, URB1, TMEM132E, DCTN4, USP53, SUSD5, MMP1, FOXF2, CREB3L2, COPB2, OSTCP1, SELENOF, HBG1, INSM2,
FAM47E, AMPD3, PTF1A, PRH2, ODAD3, MRPL57, AGPAT3, VAT1L, UQCC5, NOTCH3, P2RY1, SPTLC2, PLA2G4A, IFITM1, FBXL13, CLN5, BRINP2, PPP1R42, MRGPRX4, MYLK, RFC1, QPRT, PPP2R5A, FAM182B, SEM1,
PHEX, CFAP43, CADPS2, NR3C1, KIF5B, AFG1L, SNX13, SRD5A3, SLC31A1, CCR5, RWDD1, OTULINL, NUDT16L2P, ECM2, ANOS1, FOXJ1, RBM41, CFB, PRR18, MYO5C, CMTM2, NCKIPSD, CHST2, SP100, LAMTOR4,
OLFML2B, MYL12A, MROH3P, COLGALT1, LINC00515, ANXA1, RAB27A, LYVE1, GRID2, ICMT, DNAAF4, NKAIN4, STEAP1B, TMEM9B, CLMB, NHERF1, TFPI, CLCN3, IKBKE, SAMD9L, DNAJC16, ZDHHC24, CFAP210, SLC12A2, N4BP2,
DNTTIP2, LGALS9C, CRIP1, FGF2, GOLIM4, CHRM4, LTBR, DEMA1, CNN3, EAF2, SUCO, BORCS8, LRMDA, KCNJ8, MGST1, CAMKMT, CCT6B, TMT1A, ECEL1, EIF3J, MAP7, STRAP, EIF2AK2, ODR4, SRPX,
MLH1, TBC1D22A, IFITM2, LOC114224, ABCG2, HIGD1A, CRIPTO, WASHC3, SDC2, CEBPZ, GIMAP8, NBR2, UBE2A, LOC646890, PGM5, GSN, ALDH16A1, PTRH1, FLT3LG, LMBRD1, CXCL2, TSHZ1, ADAM12, MAPRE1, CLEC2B,
COL21A1, ACAD11, SCGB1D4, ANXA8, SPARC, DOK3, DESI1, BCKDHB, RASSF8, IFIT3, HACD4, NAPSB, MAOB, ODAM, TPCN1, DDIT4, MTIF2, NKX6-2, IFI35, WIPI1, TNC, SCO1, S100A16, GDF10, ZNF579,
NFE2L1, ABHD5, MLF1, URB1-DT, EOGT, POM121L8P, TIMM13, PPIB, TMEM236, LRRC8A, TM4SF4, CD59, BLVRB, COQ10A, PRPH, SP110, P2RY14, CFAP126, SELENOK, CATSPER3, IL10RA, IFI27L1, ACP5, TMEM126B, CDKN1A,
TAMALIN, PTPN18, SLC47A2, KLHDC1, MORN5, TCEAL9, BNIP2, ATG7, HTRA1, MFRP, GAL, RGPD4, SNX31, DNAI3, CLIC3, TM9SF4, CHMP4A, HEMGN, CTAGE11P, TOM1L2, ACAA1, CGAS, GABRG3, P4HA1, CFAP144,
PIGX, LOC644662, TSPYL2, PARD3B, TCEAL8, HSP90AA1, LINC00926, SLC2A3P1, ATP13A3, DNPH1, UST, UNC80, SCN7A, SCCPDH, CFAP298, PRKCI, CD19, ALDH6A1, SIRPA, SOD2, PLPP7, HSPH1, FMO4, FKBP5, ENKUR,
PRORSD1P, FPGT, TMEM220, ZNF404, MAP7D3, CPNE9, PDHB, GFOD3P, ERBIN, LILRB5, PRODH, GPR176, FGF20, UACA, SUSD6, RUNX3, ARID3A, HEPACAM, PDYN, LRIT2, WASHC2A, SUN3, FLJ45513, HTR2A, FYB2,
GPR160, ITM2A, ABCA4, C3orf52, NRROS, TNFRSF10B, AOC3, CLCN5, USP8, PCYT1A, EFCAB11, LIFR, TESC, HIGD1B, CFAP77, SHLD2, ANTKMT, WHRN, SLC25A20, LAPTM4B, RCSD1, FADS1, LOC389834, TSPAN12, ABHD15,
KDM4C, ZBTB8OSP1, TIMCC, STK10, CAVIN2, LGSN, MSR1, GK3, KCNK13, CHST9, RHBDF1, PPP1R3G, ZG16B, GK, TDRD1, ALG13, PGAP6, GNG7, RBM43, GATM, SPPL2A, IRAK1, SH3RF3-AS1, BNC1, EFHC2,
MSTN, CPM, CACYBP, MICB, CD109, ASAH1, ERMAP, PAGE2B, RAB18, SAR1B, MRPS14, EMC7, MATN3, LYPLAL1, ALOX5, TMT1B, THSD4, ADAM33, PREX1, ADAMTS12, ZNF474, TMBIM6, TPST2, MBD4, P2RX6,
FAM91A1, TMEM42, SV2C, IRAK3, EID1, EPAS1, TESMIN, SUMF1, DNAJC22, MLKL, IGFBP7, NDUFS1, FABP5, DOCK6, RNF213, FLNC, LAMA2, GINM1, PKIB, GYPC, BTN3A3, ACYP1, HBB, OR10G9, SBDSP1,
TMC1, GGT5, DIP2B, LINGO3, BET1, RAVER2, COPS9, OOEP, TMEM106B, SESN3, TMEM176B, TRPC5OS, PYGM, BAMBI, CASD1, PMP22, SULF1, RIGI, FANCC, AGPAT1, MMP2, SLC26A2, LRRC23, IRX2-DT, C1QL1,
PRDM5, FAM124B, PEG3, ELF4, FN3K, HS2ST1, NEK10, PXN, PALD1, ZDHHC14, SLCO2A1, HERPUD1, LAPTM4A, GHDC

Gene list: supraoptic nucleus
A sharply defined nucleus of nerve cells in the anterior hypothalamic region, immediately above the lateral part of the optic chiasm; many of its cells are neurosecretory in function, secreting vasopressin, which is carried to the neurohypophysis (posterior pituitary) by the fibers of the supraopticohypophysial tract; other cells are osmoreceptors, which respond to increased osmotic pressure to signal the release of vasopressin by the neurohypophysis. (BRENDA Tissue and Enzyme Source Ontology, BTO_0002697)
